Organism: Homo sapiens
Source: Probes & Drugs

Targets (5):
- NLK (nemo like kinase): inhibitor; biochemical pActivity 6.18
- ERBB3 (erb-b2 receptor tyrosine kinase 3): inhibitor; biochemical pActivity 5.77
- EPHB6 (EPH receptor B6): inhibitor; biochemical pActivity 6.05
- MAP4K5 (mitogen-activated protein kinase kinase kinase kinase 5): inhibitor; biochemical pActivity 6.08
- EIF2AK3 (eukaryotic translation initiation factor 2 alpha kinase 3): biochemical pActivity 8.92

Compound: GSK2592465A
